Organism: Homo sapiens
Source: Probes & Drugs

Targets (12):
- INSR (insulin receptor): inhibitor; biochemical pActivity 5.7
- CSF1R (colony stimulating factor 1 receptor): inhibitor; biochemical pActivity 7.98
- PDGFRB (platelet derived growth factor receptor beta): inhibitor; biochemical pActivity 7.94
- PDGFRA (platelet derived growth factor receptor alpha): inhibitor; biochemical pActivity 6.68
- KDR (kinase insert domain receptor): inhibitor
- EGFR (epidermal growth factor receptor): inhibitor; biochemical pActivity 5.7
- FLT4 (fms related receptor tyrosine kinase 4): inhibitor; biochemical pActivity 8.31
- FGFR3 (fibroblast growth factor receptor 3): inhibitor; biochemical pActivity 8.28
- FLT1 (fms related receptor tyrosine kinase 1): inhibitor; biochemical pActivity 8.26
- KIT (KIT proto-oncogene, receptor tyrosine kinase): inhibitor; biochemical pActivity 8.61
- FGFR1 (fibroblast growth factor receptor 1): inhibitor; biochemical pActivity 8.03
- FLT3 (fms related receptor tyrosine kinase 3): inhibitor; biochemical pActivity 9.0

Compound: DOVITINIB
